Relations of Homo sapiens WFIKKN1 in curated interaction databases, through Pathway Commons

WFIKKN1 interacts with APPBP2 (IntAct/BioGRID) [PMID 32296183]; BMP2 (IntAct) [PMID 21054789]; BMP3 (IntAct) [PMID 21054789]; BMP4 (IntAct) [PMID 21054789]; BMP8B (IntAct) [PMID 21054789]; CSNK2B (IntAct/BioGRID) [PMID 21900206]; DCAF10 (BioGRID) [PMID 33961781]; DDX39A (BioGRID) [PMID 32393512]; GDF11 (IntAct) [PMID 18596030]; H1-5 (IntAct/BioGRID) [PMID 30021884]; MSTN (IntAct) [PMID 23829672]; SLC25A30 (BioGRID) [PMID 33961781]; TGFB1 (IntAct) [PMID 21054789]; TRAF7 (BioGRID) [PMID 33961781]; TUBB1 (BioGRID) [PMID 33961781].